Organism: Homo sapiens
Source: Harmonizome dataset DisGeNET Gene-Disease Associations
Set type: disease
Association: gene-disease associations curated from genetic association studies
Measurement: genetic association by data aggregation from genome-wide association and other genetic association studies

Genes (826):
FANCF, EP300, EFNB1, CEP290, NEDD4L, POLA1, CDON, KBTBD13, CANT1, ACTA1, MEOX1, ARL3, CACNA1G, CBS, FLI1, GRIA3, NELFA, PARN, PTCH1, RPL11, LEMD3, ALX3, ARX, PTDSS1, KCNJ6,
TBX5, NHP2, ACAN, GLE1, CDKL5, PHF8, ASAH1, BRCA1, PYCR1, PSMD12, HSD17B4, PLOD2, GPC3, MTMR2, KIF22, MPL, TRAPPC2, CAPN3, CAPN1, TMTC3, ESR1, RIN2, SPG7, LIMK1, ADAR,
PRPS1, ALG1, SON, DDHD1, KRAS, KIF6, ZNF423, SEC24D, BRF1, B9D1, IQSEC2, FN1, RUSC2, SLC35A3, SLC9A6, NTF3, LETM1, SLC16A2, BDNF, LMNB2, NOTCH1, ERMARD, YARS2, SF3B4, FANCG,
UPF3B, NAA10, CCBE1, GDAP1, ACVR1, SYNJ1, NDUFAF6, TONSL, PLK4, CFAP298, ATN1, IHH, FLII, RAD51C, DNAAF1, MED12, TCF20, HSPB8, RBBP8, LMOD3, CACNA1C, ADAMTS2, CEP120, COMP, CFAP300,
NPR2, SGCA, BMPR1B, BANF1, MYF5, NGLY1, SMN2, AHSG, CTDP1, ARID2, TMEM94, SEMA3E, TMCO1, GALNS, PRDM16, TINF2, GJC2, PAX3, SEC24C, ECEL1, PSAT1, PDCD10, PIGO, ALG14, EXT1,
PTCH2, MFAP5, DEAF1, FANCI, FHL1, PTPN11, MASP1, BRAF, FUCA1, TMEM231, HYCC1, GOSR2, IARS2, RFC2, MCIDAS, HMGA2, RAPSN, PGAP2, TGDS, NEB, ALDH18A1, CCDC8, FANCD2, RIPPLY2, FANCL,
SNRPN, SLC25A46, CX3CL1, GORAB, TTN, ATP7A, SLC12A6, TBL2, RAC1, TNNT3, WT1, ROBO3, SYNE1, NME8, EGR2, RNASEH2B, MTM1, RNF13, SERPINA1, BICD2, SKI, LMNA, ATR, GCH1, SFRP4,
ACTN3, HSPG2, MRAS, NDUFA12, TTC21B, MAP2K2, KCNJ2, NXN, COG1, NFIX, KLLN, FANCC, MESP2, CPLX1, AHI1, CLIP2, STRN4, DPF2, GLI2, SDHC, LAMA2, POR, CHRM3, RAB23, ASXL1,
TBL1XR1, SLC10A7, TRAIP, TLK2, HIRA, B3GAT3, MFN2, FLCN, NEK9, AKT1, FGD1, ARVCF, SP7, ALG11, TNFSF11, SBDS, DRC1, ZC4H2, KLHL41, POLE, HSPD1, AIFM1, SMN1, PRKAR1A, GUSB,
ATP2B4, FBLN5, ZNF292, TWIST1, ATP6V0A2, DNAJC6, GBA2, TRIP11, GTF2I, PQBP1, SELENON, DKK1, CEP41, CCL2, IDH1, PIGL, GPC4, RBM8A, CFL2, PRKD1, CHST11, SATB2, MAGEL2, DPAGT1, FGFRL1,
DVL1, OFD1, SLC25A24, MT1A, GTPBP2, PRKG1, TRAPPC11, COL6A3, MBTPS2, GABRD, SLX4, KIAA0586, PODXL, ACTA2, SLC39A14, SPARC, DNAAF4, SNRPB, SETD2, PORCN, ARFGEF2, PIGT, TBX1, RAB3GAP1, AGA,
XYLT1, B3GLCT, COLQ, FLVCR1, RAP1A, FGF14, TBX4, SOX4, GNAQ, LIFR, CHI3L1, UBE3A, NSD1, ZNF469, RSPH9, RTEL1, SGMS2, MARS2, VDR, GAS1, FOXH1, CRP, TERT, FKBP10, IL1B,
CHD7, HYDIN, MTNR1A, COL6A1, ODAD2, XRCC2, FLNA, BCOR, RIT1, PALB2, CCDC22, ALG2, SHOX, ATP2A3, NDP, F9, KIF5A, DNAAF11, DNAJC21, TGFB1, SLC6A3, PHGDH, APTX, TRPS1, COL12A1,
AUTS2, GRIN2B, SUFU, FGFR3, SAMHD1, INPPL1, CDC42, SYT1, RRAS, COL1A2, KDM6A, FOXC2, SYNE2, CCDC6, PGM3, LTBP4, AMER1, EFEMP1, ATP6AP2, KLC2, CLCF1, MAPK8IP3, GHR, MAT2A, MMP1,
SH2B1, PACS1, CCDC40, TK2, DYSF, GFAP, RPGR, MCF2L, TPH1, SPAST, GNPTAB, SOX9, DKC1, ACTG1, HNRNPH2, POMT2, GAD1, MYPN, ABCB7, LRP4, IRF6, CCM2, NSDHL, MUSK, ANTXR1,
P3H1, TBCE, ARMC9, CDC45, ARL13B, CTBP1, SMARCA2, RNASEH1, HERC1, FANCB, KCNH1, RAB18, RRM2B, COMT, TCF4, PPARG, ROGDI, A2ML1, FANCM, KAT6B, AGPAT2, DPP6, JMJD1C, LIG4, RSPH4A,
TBX2, DNAAF5, NACC1, ATP2A2, COLEC10, PIK3CA, TRIO, MAP3K7, IGF2, ELN, GTF2IRD1, CYP7B1, RAB3GAP2, GARS1, SOX11, PPIB, ABCC6, CRTAP, FLRT1, BAG3, NPAP1, KRIT1, CHST3, STAG2, DNAJB13,
TBC1D20, LARP7, NDN, SLC52A3, POMK, TUBGCP6, TRAPPC4, SHH, DYM, TREX1, TOR1A, SRP54, ITGA7, SOS2, RUNX2, SOS1, KRT8, FOXG1, LZTR1, WASHC5, RREB1, LAMB2, FANCA, ABCD1, ENPP1,
PIGV, ADGRG6, RAP1B, SAMD9, IL6, MPV17, SRY, ARID1A, APC, PAX7, SH3TC2, HNRNPU, CUL4B, IDH2, EED, BIN1, SERPINH1, PEX6, TGIF1, NDUFAF1, GLI3, HTT, PCNT, ZIC2, MRE11,
IDUA, P4HTM, NTRK1, DRC2, TP63, REM1, NALCN, IGBP1, FOXRED1, RPGRIP1L, CEP104, DDX59, NONO, SEC23B, MMP3, DLL3, PIEZO2, CSPP1, GATA6, ROR2, SEMA5A, FGFR1, PRX, ACTB, ZIC1,
COL5A2, RAD51, MAP2K1, APC2, MATN1, PIBF1, WNT1, B3GALT6, COLEC11, DDR2, TCTN1, TUBGCP4, LBX1, UBE2T, FLNB, TRIP4, GNE, FOS, RFWD3, CSF1R, HUWE1, DNAAF6, DLL1, DNAH5, LMX1B,
MYLK, GH1, TMEM237, DVL3, MKRN3, ZBTB20, CTSK, SUZ12, KANSL1, DDX3X, MECP2, BSCL2, KCNAB2, CENPE, VANGL1, RBM10, ARF1, NRAS, SLC2A10, CD38, DYNC2H1, ERLIN2, HGF, VPS53, STK36,
WNT5A, SETD5, ITGB6, TMEM216, SLC35A2, BPTF, NSUN2, CC2D2A, CLCN4, MAD2L2, RPS6KA3, LRRC56, NOP10, TCTN2, LEP, TUBA1A, CEP152, ELP1, TMEM138, CTNND2, TPM3, MEGF10, PCYT1A, CCN6, UFSP2,
SIX3, MYMK, TRPV4, OTUD6B, ODAD4, USP9X, SLC26A2, TAS2R38, PIGU, CPAP, SMARCB1, FOXE3, SBF1, ARL6IP6, PLEKHG5, CD96, FXN, OBSL1, BAZ1B, SPTBN4, VAMP1, DNAAF19, FKRP, UBA1, PTEN,
EMC1, USB1, EXT2, PMP22, DCC, PDE4D, SDHD, DNAI2, FKTN, RSPH1, CPLANE1, SLC5A7, UBL4A, ODAD1, CTC1, ASXL2, SMS, CDK13, ATL1, ANO5, TRAPPC12, BRCA2, RARS2, COL27A1, TGFBR2,
HPGD, PRL, EMD, RNASEH2A, RSPH3, RERE, RUNX1, ACR, UFD1, COL2A1, GAN, WRAP53, NRXN1, AR, CHST14, NCAPG2, YWHAG, SOX5, DNAL1, SH3PXD2B, MYOD1, NUP88, CHD2, FZD2, DPM2,
GLB1, RPL10, PUS1, SSR4, DNAAF2, COL3A1, FAT4, COL5A1, SDHB, GDF6, INPP5E, CCDC39, MEIS2, CNTNAP2, KIF1A, ERCC4, PMPCA, GDF3, ALS2, DRC4, NUS1, ABL1, GFPT1, KMT2B, GAS2L2,
TBCD, GNPTG, POMT1, NEU1, BGLAP, ODAD3, PIEZO1, TRRAP, KMT2D, TGFBR1, NPHP1, CAVIN1, HYLS1, FGF23, ATRIP, CHRNG, CASK, TGFB3, GNPAT, EFL1, TGFB2, SGCG, CHRNA1, AP1S2, SEC23A,
SMARCC2, HES7, TMEM67, GMPPB, RAF1, MYH11, LAGE3, P4HB, LONP1, EXOC6B, MCM3AP, DCHS1, FGF8, FANCE, DHCR7, TBX6, ALMS1, DNAI1, CAV1, FGD4, SALL4, SPAG1, MSTO1, B4GALNT1, DNAAF3,
CRLF1, POLR3A, GDF5, PLOD1, DNAH1, SLCO2A1, SMARCA4, SMAD3, ACADS, MAP1B, KLC4, ZDHHC9, HNRNPK, RNASEH2C, RASA2, RNF125, HRAS, ARID1B, DACT1, MKS1, SMARCE1, RYR1, FBN2, GRIN1, MYH3,
PIGY, DISP1, PRUNE1, NOTCH2, PIGW, INPP5K, EBP, RAI1, SIN3A, LARGE1, KATNIP, TTPA, PHF6, PIK3C2A, OCRL, DNAH11, FUZ, FAM120AOS, BRIP1, COL1A1, IFIH1, DMD, ASXL3, NOTCH3, MYH7,
RET, PAX6, CRIPTO, ALDH3A2, HERC2, PGAP3, PUF60, STAT3, NSD2, TUBB2B, FMR1, DOK7, ZMYND10, GABBR2, EZH2, CREBBP, SIL1, PRDM5, CUL7, NODAL, IKBKG, CCNO, GP1BB, SHROOM4, ASH1L,
ATAD3A, TMEM43, HACE1, PLOD3, LRP2, ANKRD11, FGFR2, TNNI2, COL6A2, TPM2, COG8, FBN1, ADAMTS10, BFSP2, RECQL4, DEGS1, LOX, POLD1, FGF2, GJB1, MMP13, VPS13B, NKX6-2, LFNG, MPZ,
MAP3K20

Gene list: Scoliosis, Unspecified
Link: https://www.disgenet.org/browser/0/1/0/C0036439
